GO term: positive regulation of mitotic centrosome separation
Species: Gallus gallus
Database: Gene Ontology annotations
Description: Any process that activates or increases the frequency, rate or extent of centrosome separation.
Identifier: GO:0046604
Synonyms: up regulation of mitotic centrosome separation; up-regulation of mitotic centrosome separation; upregulation of mitotic centrosome separation
Parent terms: is a regulation of mitotic centrosome separation; is a positive regulation of cell cycle process
Regulates: positively regulates mitotic centrosome separation
Aspect: biological process
Evidence codes: IBA biological aspect of ancestor; IEA electronic annotation

Genes annotated directly (2):
- NSFL1C (NSFL1 cofactor): involved in, IBA; IEA
- UBXN2B (UBX domain protein 2B): involved in, IBA; IEA
